Organism: Xenopus laevis
Source: Gene Ontology annotations
Aspect: cellular component
Evidence codes: IEA electronic annotation

Genes annotated directly: part of, IEA (6):
ttyh3.S, cftr.S, ttyh3.L, cftr.L, ttyh1.L, ttyh1.S

GO term: chloride channel complex
An ion channel complex through which chloride ions pass.
Identifier: GO:0034707
Parent terms: is a monoatomic ion channel complex
